PMC10243915-uxad037 Suppl Supplementary Table s1a.pdf-526-POU2F1 POU2F1
Homo sapiens, Enrichr library Rummagene transcription factors

Study: PMC10243915
Set type: gene sets mined from supplementary tables of open-access papers
Resource: https://rummagene.com/

Genes (30):
ARHGEF25, CCDC150, CCL7, CHTF18, CIDEC, DCAF5, GSDME, LRCH2, LRIG1, NUCKS1, OR10Z1, POLR2A, RBM39, RGS6, S100A5, SACK1C, SERPINA11, SFXN4, SLC35E4, STARD9, TMC1, UGT2B10, UGT2B11, UGT2B15, UGT2B17,
UGT2B28, UGT2B4, UGT2B7, ZMIZ1, ZPLD1
